# positive regulation of glucose catabolic process to lactate via pyruvate

Organism: Sus scrofa
Source: Gene Ontology annotations
Aspect: biological process
Evidence codes: IEA electronic annotation

Any process that activates or increases the frequency, rate or extent of glucose catabolic process to lactate via pyruvate.

Genes annotated directly (1):
- ACTN3 (actinin alpha 3): involved in, IEA

Identifier: GO:1904025
Synonyms: positive regulation of glucose fermentation to lactate via pyruvate; positive regulation of homofermentation; positive regulation of homofermentative lactate fermentation; positive regulation of homofermentative pathway; positive regulation of homolactate fermentation; positive regulation of homolactic fermentation
Parent terms: is a positive regulation of catabolic process; is a positive regulation of small molecule metabolic process; is a regulation of glucose catabolic process to lactate via pyruvate
Regulates: positively regulates pyruvate fermentation to lactate
